# PMC2647163__F3

Organism: Homo sapiens
Source: Harmonizome dataset PFOCR Pathway Figure Associations 2024
Set type: pathway
Association: protein-pathway associations extracted from figures in published literature
Measurement: association by literature curation

Advances on the Understanding of the Origins of Synaptic Pathology in AD. (Pathway Figure Optical Character Recognition, )

Genes (7):
ARC, BDNF, CDK5, FYN, GSK3B, INSR, RAC1

Study: PMC2647163
Link: https://pfocr.wikipathways.org/figures/PMC2647163__F3.html
